Disease: X-linked intellectual disability-psychosis-macroorchidism syndrome
Species: Rattus norvegicus
Database: Alliance of Genome Resources disease annotations
Description: A syndromic X-linked intellectual disability characterized by moderate intellectual deficit, manic-depressive psychosis, pyramidal signs and macroorchidism that has material basis in mutation in the MECP2 gene on chromosome Xq28.
Identifier: DOID:0060827
Synonyms: INTELLECTUAL DEVELOPMENTAL DISORDER, X-LINKED, SYNDROMIC 16; Lindsay-Burn syndrome; mental retardation with psychosis, pyramidal signs, and macroorchidism; MRX16; MRX79; MRXS13
Parent terms: is a syndromic X-linked intellectual disability; is a syndrome; is a psychotic disorder; is a Muscle Spasticity
Evidence codes: IEA electronic annotation

Associated genes (1):
- Mecp2 (methyl CpG binding protein 2): implicated via orthology, IEA based on MECP2 (Hsa)
